astigmatism
Rattus norvegicus, Rat Genome Database disease ontology annotations

A refractive error characterized by the optics of the eye to focus a point object into a sharp focused image on the retina, has symptom blurred vision.

Identifier: DOID:11782
Parent terms: is a refractive error
Evidence codes: ISO sequence orthology

Genes annotated directly (91):
- Cc2d2a (coiled-coil and C2 domain containing 2A): ISO from ClinVar PMID:19574260
- Col4a1 (collagen type IV alpha 1 chain): ISO from ClinVar PMID:29801666
- Ppp2r1a (protein phosphatase 2 scaffold subunit A alpha): ISO from ClinVar PMID:25741868
- Tcf4 (transcription factor 4): ISO from ClinVar PMID:16199547
- Ddc (dopa decarboxylase): ISO from ClinVar PMID:25001633
- Slc2a10 (solute carrier family 2 member 10): ISO from ClinVar PMID:17935213
- Asxl3 (ASXL transcriptional regulator 3): ISO from ClinVar PMID:25741868
- Scn4a (sodium voltage-gated channel alpha subunit 4): ISO from ClinVar PMID:25741868
- Kcnq2 (potassium voltage-gated channel subfamily Q member 2): ISO from ClinVar PMID:17576681
- Lmna (lamin A/C): ISO from ClinVar PMID:10908904
- Sox5 (SRY-box transcription factor 5): ISO from ClinVar PMID:25741868
- Dnmt3a (DNA methyltransferase 3 alpha): ISO from ClinVar PMID:25741868
- Wdr45 (WD repeat domain 45): ISO from ClinVar PMID:28492532
- Grin2b (glutamate ionotropic receptor NMDA type subunit 2B): ISO from ClinVar PMID:25741868
- Gria3 (glutamate ionotropic receptor AMPA type subunit 3): ISO from ClinVar PMID:29016847
- Ankrd11 (ankyrin repeat domain 11): ISO from ClinVar PMID:25741868
- Nfix (nuclear factor I X): ISO from ClinVar PMID:29897170
- Clcn4 (Cl-/H+ antiporter 4): ISO from ClinVar PMID:28492532
- Nus1 (NUS1 dehydrodolichyl diphosphate synthase subunit): ISO from ClinVar PMID:25741868
- Mrtfb (myocardin related transcription factor B): ISO from ClinVar PMID:37013900
- Neb (nebulin): ISO from ClinVar PMID:25741868
- Kcnb1 (potassium voltage-gated channel subfamily B member 1): ISO from ClinVar PMID:25741868
- Tubb5 (tubulin, beta 5 class I): ISO from ClinVar PMID:25741868
- Naa10 (N(alpha)-acetyltransferase 10, NatA catalytic subunit): ISO from ClinVar PMID:25741868
- Dyrk1a (dual specificity tyrosine phosphorylation regulated kinase 1A): ISO from ClinVar PMID:25741868
- Atrx (ATRX, chromatin remodeler): ISO from ClinVar PMID:10995512
- Fbn1 (fibrillin 1): ISO from ClinVar PMID:17657824
- Ecel1 (endothelin converting enzyme-like 1): ISO from ClinVar PMID:23261301
- Vps13b (vacuolar protein sorting 13 homolog B): ISO from ClinVar PMID:25741868
- Arid1b (AT-rich interaction domain 1B): ISO from ClinVar PMID:25741868
- Rac3 (Rac family small GTPase 3): ISO from ClinVar PMID:25741868
- Ctns (cystinosin, lysosomal cystine transporter): ISO from ClinVar PMID:12204010
- Champ1 (chromosome alignment maintaining phosphoprotein 1): ISO from ClinVar PMID:23020937
- Surf1 (SURF1, cytochrome c oxidase assembly factor): ISO from ClinVar PMID:10443880
- Scn2a (sodium voltage-gated channel alpha subunit 2): ISO from ClinVar PMID:23935176
- Tubb2b (tubulin, beta 2B class IIb): ISO from ClinVar PMID:18414213
- Ctnnb1 (catenin beta 1): ISO from ClinVar PMID:23033978
- Dock7 (dedicator of cytokinesis 7): ISO from ClinVar PMID:17576681
- Dpagt1 (dolichyl-phosphate N-acetylglucosaminephosphotransferase 1): ISO from ClinVar PMID:22742743
- Ago1 (argonaute RISC component 1): ISO from ClinVar PMID:25741868
- Ddx3x (DEAD-box helicase 3, X-linked): ISO from ClinVar PMID:12535527
- Satb2 (SATB homeobox 2): ISO from ClinVar PMID:25741868
- Idua (alpha-L-iduronidase): ISO from ClinVar PMID:25741868
- Ebf3 (EBF transcription factor 3): ISO from ClinVar PMID:25741868
- Snapc4 (small nuclear RNA activating complex, polypeptide 4): ISO from ClinVar PMID:36965478
- Poc1a (POC1 centriolar protein A): ISO from ClinVar PMID:25741868
- Gjb2 (gap junction protein, beta 2): ISO from ClinVar PMID:10204859
- Pik3ca (phosphatidylinositol-4,5-bisphosphate 3-kinase, catalytic subunit alpha): ISO from ClinVar PMID:22209294
- Fra10ac1 (FRA10A associated CGG repeat 1): ISO from ClinVar PMID:25741868
- Nudt2 (nudix hydrolase 2): ISO from ClinVar PMID:25741868
- Tusc3 (tumor suppressor candidate 3): ISO from ClinVar PMID:25741868
- Rlim (ring finger protein, LIM domain interacting): ISO from ClinVar PMID:25741868
- Otogl (otogelin-like): ISO from ClinVar PMID:25741868
- Adnp (activity-dependent neuroprotector homeobox): ISO from ClinVar PMID:25741868
- Zc4h2 (zinc finger C4H2-type containing): ISO from ClinVar PMID:25741868
- Tp63 (tumor protein p63): ISO from ClinVar PMID:10535733
- Col2a1 (collagen type II alpha 1 chain): ISO from ClinVar PMID:25741868
- Arid1a (AT-rich interaction domain 1A): ISO from ClinVar PMID:25741868
- Afg2a (AAA ATPase AFG2A): ISO from ClinVar PMID:25741868
- Slc6a1 (solute carrier family 6 member 1): ISO from ClinVar PMID:25741868
- Mecp2 (methyl CpG binding protein 2): ISO from ClinVar PMID:25741868
- Pmp22 (peripheral myelin protein 22): ISO from ClinVar PMID:10399754
- Nsd2 (nuclear receptor binding SET domain protein 2): ISO from ClinVar PMID:25741868
- Cacna1a (calcium voltage-gated channel subunit alpha1 A): ISO from ClinVar PMID:17576681
- Ehmt1 (euchromatic histone lysine methyltransferase 1): ISO from ClinVar PMID:15805155
- Rhoa (ras homolog family member A): ISO from ClinVar PMID:25741868
- Tyr (tyrosinase): ISO from ClinVar PMID:13680365
- Cdk13 (cyclin-dependent kinase 13): ISO from ClinVar PMID:25741868
- Efl1 (elongation factor like GTPase 1): ISO from ClinVar PMID:25741868
- Ppm1d (protein phosphatase, Mg2+/Mn2+ dependent, 1D): ISO from ClinVar PMID:25741868
- Puf60 (poly-U binding splicing factor 60): ISO from ClinVar PMID:25741868
- Ghsr (growth hormone secretagogue receptor): ISO from ClinVar PMID:14715843
- Pycr1 (pyrroline-5-carboxylate reductase 1): ISO from ClinVar PMID:19576563
- Nalcn (sodium leak channel, non-selective): ISO from ClinVar PMID:25683120
- Zeb2 (zinc finger E-box binding homeobox 2): ISO from ClinVar PMID:18414213
- Magel2 (MAGE family member L2): ISO from ClinVar PMID:27195816
- Cntn6 (contactin 6): ISO from ClinVar PMID:21681106
- Arfgef1 (ARF guanine nucleotide exchange factor 1): ISO from ClinVar PMID:25741868
- Gnaq (G protein subunit alpha q): ISO from ClinVar PMID:23656586
- Setbp1 (SET binding protein 1): ISO from ClinVar PMID:20436468
- Arvcf (ARVCF, delta catenin family member): ISO from ClinVar PMID:25741868
- Alms1 (ALMS1, centrosome and basal body associated protein): ISO from ClinVar PMID:17594715
- Kmt2a (lysine methyltransferase 2A): ISO from ClinVar PMID:25741868
- Kat6b (lysine acetyltransferase 6B): ISO from ClinVar PMID:22077973
- Cacna1f (calcium voltage-gated channel subunit alpha1 F): ISO from ClinVar PMID:10900517
- Adgrb1 (adhesion G protein-coupled receptor B1): ISO from ClinVar PMID:25741868
- Ccnd2 (cyclin D2): ISO from ClinVar PMID:25741868
- Adamts18 (ADAM metallopeptidase with thrombospondin type 1 motif, 18): ISO from ClinVar PMID:25741868
- Phip (PHIP subunit of CUL4-Ring ligase complex): ISO from ClinVar PMID:25741868
- Lrp2 (LDL receptor related protein 2): ISO from ClinVar PMID:25741868
- Kif11 (kinesin family member 11): ISO from ClinVar PMID:25741868

Genes annotated directly: ISO from ClinVar (22):
- Actb (actin, beta)
- Afg2b (AAA ATPase AFG2B)
- Basp1 (brain abundant, membrane attached signal protein 1)
- Camk2b (calcium/calmodulin-dependent protein kinase II beta)
- Camta1 (calmodulin binding transcription activator 1)
- Csnk2a1 (casein kinase 2 alpha 1)
- Ctcf (CCCTC-binding factor)
- Dhx30 (DExH-box helicase 30)
- Ep300 (EP300 lysine acetyltransferase)
- Igf1r (insulin-like growth factor 1 receptor)
- Iqsec2 (IQ motif and Sec7 domain ArfGEF 2)
- Kansl1 (KAT8 regulatory NSL complex subunit 1)
- Kat6a (lysine acetyltransferase 6A)
- Lamp2 (lysosome associated membrane protein 2)
- Las1l (LAS1-like, ribosome biogenesis factor)
- Notch1 (notch receptor 1)
- Ppp2r5d (protein phosphatase 2, regulatory subunit B', delta)
- Rorb (RAR-related orphan receptor B)
- Sclt1 (sodium channel and clathrin linker 1)
- Stxbp1 (syntaxin binding protein 1)
- Traf7 (TNF receptor associated factor 7)
- Usp9x (ubiquitin specific peptidase 9, X-linked)
